Disease: Sjogren-Larsson syndrome
Species: Mus musculus
Database: Alliance of Genome Resources disease annotations
Description: A syndrome that is characterized by ichthyosis, mental retardation, spastic paraparesis, macular dystrophy, and leukoencephalopathy, and has material basis in autosomal recessive inheritance of homozygous or compound heterozygous mutation in the aldehyde dehydrogenase 3 family member A2 (ALDH3A2) gene, which encodes fatty aldehyde dehydrogenase, on chromosome 17p11.
Identifier: DOID:14501
Synonyms: ALDH3A2-RELATED CONDITION; ALDH3A2-RELATED DISORDERS; congenital icthyosis, mental retardation, spasticity syndrome; FALDH deficiency; fatty acid alcohol oxidoreductase deficiency; Fatty Alcohol:NAD+ Oxidoreductase Deficiency
Parent terms: is a autosomal recessive disease; is a ichthyosis; is a syndrome; is a Genetic Skin Diseases; is a lipid storage disease
Evidence codes: IEA electronic annotation

Associated genes (7):
- Acsl3 (acyl-CoA synthetase long-chain family member 3): implicated via orthology, IEA based on FAA1 (Sce), FAA4 (Sce)
- Acsl4 (acyl-CoA synthetase long-chain family member 4): implicated via orthology, IEA based on FAA1 (Sce), FAA4 (Sce)
- Aldh3a1 (aldehyde dehydrogenase family 3, subfamily A1): implicated via orthology, IEA based on HFD1 (Sce), alh-4 (Cel)
- Aldh3a2 (aldehyde dehydrogenase family 3, subfamily A2): implicated via orthology, IEA based on ALDH3A2 (Hsa), HFD1 (Sce), alh-4 (Cel)
- Aldh3b1 (aldehyde dehydrogenase 3 family, member B1): implicated via orthology, IEA based on HFD1 (Sce)
- Aldh3b2 (aldehyde dehydrogenase 3 family, member B2): implicated via orthology, IEA based on HFD1 (Sce)
- Aldh3b3 (aldehyde dehydrogenase 3 family, member B3): implicated via orthology, IEA based on HFD1 (Sce)
